Organism: Homo sapiens
Source: ChEA3 tissue library, circulatory
Content: genes co-expressed with the factor in samples of this tissue

Co-expressed genes (300):
ZC3H18, AKAP17A, IL4I1, SETD1A, SAFB, SF1, LRCH4, KMT2B, CLASRP, FBRSL1, CDK11A, ZNF276, PRKD2, SCAF4, SFSWAP, SP2, ATXN2L, CRTC2, DENND4B, HOXA4, PELP1, CTD-2521M24.13, TJAP1, HGFAC, IRF7,
ZNF385A, RPH3AL, AKAP8, USP36, SNAPC4, CHERP, RELA, RAPGEFL1, ZC3H3, DDX51, CNOT3, UNC5CL, GIT1, VPS37B, EPHA2, CHKB-CPT1B, BICRA, CLDN15, OVGP1, FAM110A, GET4, AMH, NLGN3, ZNF598, UBALD2,
SHFL, GATA2, FBRS, REXO1, ADGRG1, RNF166, ACIN1, HMGA1, CIZ1, GPATCH4, FRS3, RANBP10, CH507-9B2.1, AC255361.1, OGFR, CCDC120, INTS15, ZNF628, PUS1, ORAI1, SLC15A3, RIPOR1, MAU2, SAP25, RAD9A,
SLC25A28, STRN4, ZNF316, NXF1, RP11-793I11.1, ARPC5L, PYY2, AOC2, WHAMM, GRIPAP1, NFATC1, TAF3, PARP12, ZNF296, GRIK4, FAM193A, PTBP1, PTPN23, TAF1C, TEN1-CDK3, TCHP, SF3A2, ULK3, PCGF2, EGFL7,
FBXO6, BCAN, TBKBP1, MPL, OASL, LIME1, KMT5C, CARD10, PNN, PRR22, ISG20, GABRR2, PATZ1, C19orf47, GDF15, ZNF512B, SURF6, ASPSCR1, NCOR2, CDC42EP1, LENG1, PARP10, BAG1, ACR, ELL,
PXN, UNC13D, CASC3, RPL13AP20, FERMT3, NRGN, RP9, LYAR, PRICKLE3, RBBP6, PPP1R10, MTSS2, HOXB9, RPIA, GIGYF1, SLC26A11, PTPN1, INPP5E, MBD6, NOL7, ZNF865, SRRM2, GTPBP1, SLC8B1, BRD2,
RNPS1, AC068134.10, PITPNA, CCDC88C, CSNK1D, NFKBIE, TOP3B, OAS1, ANKRD13B, TEPSIN, PEAR1, ISG15, ZCCHC2, PRR14, ANKRD33B, NFATC2IP, SLC12A7, PNPT1, GAPDHP45, HERC5, HEXD, TRIM14, ESAM, RARA, TMEM86B,
NMI, GTPBP3, CAPN15, ARHGAP45, CASKIN2, PRCC, IFIH1, HDAC10, COL18A1, KHSRP, NBEAL2, ARID5A, TRIM26, ATXN7L1, TAP2, NEURL3, ARHGAP23, CCDC97, EFHD2, CDK11B, SHANK3, SP110, PITPNM2, MON1B, LGALS9,
ATN1, SOX15, SLC5A11, CMIP, SOX7, GDPD3, SHISA5, PDCD2L, NHLH1, UBQLN4, SAP130, SLC19A1, ENG, KDM6B, MED15, ZC3H4, FLT3LG, PPP1R15A, PLCH2, LTB4R2, TMIE, TMEM201, GPAA1P2, BRD4, SIN3B,
LRSAM1, NELFA, ZNF335, ARHGAP39, SRRT, PLAGL2, EGFL8, DNAJC2, SNAPC1, RNF44, ARHGAP27, PIAS4, REPIN1, TOR2A, CRAMP1, MED26, PIP4P1, AMIGO3, ZNF384, ATXN7L2, UBIAD1, USP18, CCDC137, SYMPK, KCTD13,
COL27A1, TRIM25, ELMO3, LLNLR-304A6.2, ZMIZ2, ZNF777, RP11-250H24.2, SRMS, DPH1, UPF3A, AP5Z1, ZGLP1, SUPT5H, STX1A, PPP1R13L, NFKBIB, DHX58, RP4-583P15.15, SLC9A8, C1orf35, AC093838.4, PEX39, LTA, CCDC154, RP11-33O4.2,
CYP1A1, AC009950.1, IFI16, TFEB, MTA1, MAP2K7, AFG3L1P, SART1, STK40, ZNF205, PRR12, ARTN, PSMB8, ATG2A, TNFRSF14, DUS1L, ZNF653, SMTNL1, ZFYVE28, STAT5A, SPTBN5, RP4-641G12.3, TOP1, LRIT3, HOXA1

Transcription factor: SAFB2 (scaffold attachment factor B2)
